POLR2A erythroblast hg19
Homo sapiens, Enrichr library ENCODE TF ChIP-seq 2015

Set type: target genes near binding peaks of a transcription factor in ChIP experiments
Resource: http://genome.ucsc.edu/ENCODE/downloads.html

Genes (2000):
AAGAB, AAR2, AARS2, AASDHPPT, ABHD12, ABHD13, ABHD14B, ABHD3, ABI2, ABRAXAS1, ABTB2, ACADS, ACADSB, ACAP2, ACOT1, ACOT8, ACOX1, ACP2, ACRBP, ACSF3, ACSL1, ACTN4, ACTR10, ACTR2, ACTR6,
ACY1, ADAM17, ADCK5, ADIPOR1, ADNP2, ADPGK, ADSL, AGBL2, AGBL3, AGL, AGPS, AIMP2, AIP, AK9, AKAP1, AKAP10, AKAP17A, AKAP9, AKIRIN1, ALAD, ALAS1, ALDH3A2, ALDH4A1, ALDOA, ALG1,
ALG12, ALKBH4, ALS2, AMOTL1, AMPD2, ANAPC10, ANAPC16, ANAPC4, ANGPTL4, ANKFY1, ANKRD18DP, ANKRD31, ANKRD34A, ANKRD36B, ANKRD36BP2, ANKRD39, ANKRD49, ANKS3, ANTKMT, AP1AR, AP2B1, AP3B1, AP3M2, AP5B1, AP5S1,
APBB3, APEH, APEX2, APMAP, APOBEC3B, APTX, AQP10, ARB2A, ARF1, ARFGAP1, ARFGEF2, ARHGAP33, ARHGDIB, ARHGEF37, ARL13B, ARL6IP6, ARMC1, ARMC2, ARMC7, ARMCX6, ARMH3, ARNT, ARRDC4, ARSK, ART4,
ASAH2B, ASB3, ASB6, ASB8, ASTE1, ATG101, ATG13, ATG4B, ATL3, ATOX1, ATP1A1, ATP1B3, ATP5MC1, ATP5MK, ATP5PO, ATP6AP1, ATP6AP2, ATP6V0B, ATP6V1E1, ATP9B, ATRIP, ATRN, ATRX, ATXN1L, ATXN2,
AUNIP, AURKA, AURKAIP1, AZI2, B2M, B3GALNT2, B3GNT2, B9D2, BAG3, BAG4, BAX, BAZ1B, BBS1, BBS10, BBS2, BBS4, BBS7, BBX, BCAS2, BCAT2, BCKDK, BCL2L2, BCL2L2-PABPN1, BEST1, BEX4,
BICDL3P, BIRC2, BIRC6, BLM, BLOC1S2, BMS1P4, BOLA1, BORCS6, BORCS8, BORCS8-MEF2B, BRAP, BRD8, BRME1, BRMS1, BSCL2, BTAF1, BTBD7, BTD, BTF3L4, BUD23, C14orf93, C15orf40, C16orf54, C19orf53, C1GALT1C1,
C1orf122, C1orf50, C1orf52, C22orf23, C2CD4B, C2orf68, C2orf76, C4orf46, C5orf22, C5orf34, C5orf63, C8orf82, CAB39, CALR, CAMKMT, CAMTA2, CAND1, CAPNS1, CAPS2, CASC2, CASC3, CBLB, CBR1, CBR4, CC2D1A,
CCDC117, CCDC121, CCDC13, CCDC134, CCDC138, CCDC144BP, CCDC15, CCDC163, CCDC171, CCDC191, CCDC22, CCDC71, CCDC9, CCM2, CCNG1, CCNT2, CCS, CCSAP, CCT3, CCT6A2P, CCT6B, CD37, CDAN1, CDC23, CDC25C,
CDC37, CDC42, CDC5L, CDC6, CDCA4, CDIN1, CDIP1, CDK1, CDK10, CDK11A, CDK11B, CDK2, CDK5RAP1, CDK5RAP3, CDK6, CDK7, CDK9, CDKN2AIP, CDKN2B, CEBPZ, CENPH, CENPK, CEP120, CEP20, CEP290,
CEP41, CEP43, CEP55, CEP78, CEP83, CERS2, CERS6, CETN3, CFAP119, CFAP298, CFAP68, CFAP70, CFAP97, CFL1, CFL1P1, CGGBP1, CHAC1, CHAF1A, CHAF1B, CHCHD10, CHCHD2, CHM, CHMP4B, CHUK, CIAO1,
CIAO3, CIMAP3, CISD1, CIT, CKAP2L, CLASP2, CLCN5, CLEC16A, CLP1, CLYBL, CMC4, CMSS1, CNBP, CNDP2, CNIH4, CNNM3, CNOT1, CNOT7, CNOT8, CNOT9, CNPY4, COA1, COA7, COASY, COG3,
COIL, COMMD1, COMMD10, COMMD2, COMMD6, COMMD8, COMMD9, COPB2, COPE, COPG2, COPS2, COPS5, COPS6, COPS9, COQ10B, COQ5, COX11, COX7A2, COX7B, COX7C, COX8A, COXFA4, CPSF2, CPSF4, CPSF7,
CPTP, CREB3L1, CREG1, CRKL, CRLF2, CRLS1, CRNDE, CRYL1, CRYZ, CSGALNACT2, CSNK1G1, CSNK2A1, CSRNP2, CSTF3, CTBP1-DT, CTDSPL2, CTNS, CTR9, CTSL, CTU2, CUL2, CWC15, CWC22, CWF19L1, CYB5B,
CYP4V2, CYP51A1, CZIB, DBF4B, DBNL, DCAF10, DCAF11, DCAF17, DCAF7, DCBLD2, DCLRE1C, DCP1A, DCP2, DCPH1, DCTD, DCTN3, DCTN5, DCUN1D5, DCXR, DDA1, DDOST, DDX18, DDX20, DDX21, DDX24,
DDX31, DDX39A, DDX46, DDX47, DDX51, DELE1, DENR, DEPDC1B, DESI2, DFFB, DGAT1, DGCR6, DGCR6L, DGKH, DGUOK, DHODH, DHRS12, DHRS13, DHX15, DHX57, DHX8, DICER1-AS1, DIDO1, DIS3L2, DISP1,
DMAC2L, DMWD, DNAAF8, DNAJA1, DNAJB2, DNAJC18, DNAJC19, DNAJC4, DNAJC8, DNAJC9-AS1, DNAL1, DNLZ, DNPH1, DOK1, DOLK, DOLPP1, DONSON, DPH7, DPY19L2, DPY19L4, DRC5, DRG1, DROSHA, DSCC1, DSTYK,
DTL, DTWD1, DTWD2, DTX3L, DUS1L, DUS2, DUSP11, DUSP28, DVL2, DYNC1LI1, DYNC2I1, DYNC2I2, DYNLL1, DYRK3, DZIP3, E2F3, E2F7, E4F1, EAF1, EAF2, EAPP, EBP, ECD, ECH1, ECI1,
ECSIT, EDC3, EDC4, EDEM1, EDRF1, EFCAB14, EFHD2, EFNB1, EFR3A, EID2, EIF1AD, EIF1AY, EIF2AK4, EIF2B1, EIF2B5, EIF2S3, EIF3D, EIF3E, EIF3F, EIF3H, EIF3J, EIF3L, EIF3M, EIF4E2, EIF4EBP2,
EIF4H, EIF5A2, EIPR1, ELL3, ELOA, ELOF1, ELP3, EMC1, EMD, EMG1, ENDOD1, ENO1-AS1, ENOX2, EOGT, EOLA2, EPAS1, EPCIP-AS1, EPG5, EPHX1, EPN1, EPS8, ERCC3, ERCC6L, ERG28, ERGIC3,
ERI2, ERI3, ERICH1, ERLIN1, ERMAP, ERN1, ERRFI1, ESCO2, ESPL1, ETF1, ETFA, ETV3, EWSR1, EXO1, EXO5, EXOC3, EXOC3-AS1, EXOC8, EXOSC1, EXOSC7, EXOSC9, EZH1, EZR, FAAP24, FABP5P3,
FAM110A, FAM120B, FAM13A, FAM149B1, FAM168B, FAM174A, FAM174C, FAM185A, FAM219A, FAM220A, FAM229B, FAM24B, FAM24B-CUZD1, FAM53B, FAM86HP, FAM89A, FAN1, FANCC, FANCL, FANCM, FARP2, FASTKD4, FBF1, FBL, FBXL18,
FBXL20, FBXL3, FBXL8, FBXL9P, FBXO21, FBXO22, FBXO4, FBXO42, FBXO46, FBXW11, FBXW2, FCHO2, FEM1A, FH, FHIT, FHOD1, FIBP, FICD, FIG4, FIGNL1, FIP1L1, FKBPL, FKTN, FLCN, FLJ37035,
FNDC3B, FNTA, FOXO1, FOXO3, FOXRED2, FRAT2, FRG1, FRMD8, FRS2, FUNDC1, G2E3, G3BP1, G6PC3, GABARAPL2, GADD45G, GALNT6, GAR1, GATC, GATD3, GBA1, GCHFR, GDAP2, GDI2, GDPD1, GEMIN8,
GET1, GET4, GFER, GGA1, GGA2, GGCT, GGH, GINS1, GIT2, GLA, GLCCI1, GLG1, GLIPR1L2, GLIPR2, GLMN, GLMP, GLRX3, GLYCTK, GLYR1, GNAI2, GNB1, GNG10, GNL2, GNPNAT1, GNRHR2,
GOLGA1, GOLGB1, GON4L, GON7, GORAB, GORASP1, GOSR1, GOSR2, GOT2, GPAM, GPAT4, GPATCH2, GPATCH8, GPN3, GPR180, GPS2, GPSM2, GPX1, GPX4, GRIPAP1, GRWD1, GSTM1, GSTT1, GTF2A1, GTF2E1,
GTF2E2, GTF2H5, GTF3C4, GTF3C5, GUSBP1, GYPA, GYPB, H2BC11, H2BC18, HABP4, HACD3, HADH, HADHA, HADHB, HARS1, HASPIN, HAX1, HCFC2, HDLBP, HEATR5A, HECA, HELB, HEMK1, HEXA-AS1, HGSNAT,
HIF1AN, HIGD2B, HILPDA, HINFP, HMGA2, HMOX2, HNRNPC, HNRNPLL, HOXB4, HPGDS, HPS3, HPS5, HSBP1, HSD17B10, HSD17B11, HSF2, HSF2BP, HSPA5, HSPB1, HSPBAP1, HSPE1, HSPE1-MOB4, HSPH1, HTATSF1, HTT,
HYCC1, HYCC2, ID1, IDH3G, IDI1, IDUA, IER5L, IFI27L1, IFI6, IFIT5, IFITM1, IFT56, IFT57, IGF2BP2, IKBIP, IKBKB, IL10RA, IL17RA, IL18, IMMP1L, IMPA1, INCENP, ING1, ING4, INO80B,
INO80B-WBP1, INTS1, INTS11, INTS12, INTS3, INTS5, INTS7, IPO9, IQGAP2, IREB2, IRF1, IRF3, IRF6, IRS2, ISCA1, ISG15, ISOC1, ITGB1BP1, JKAMP, JMJD1C, JOSD1, KAT7, KATNIP, KBTBD4, KBTBD6,
KBTBD7, KCTD13, KCTD5, KDM3A, KDM5C, KDM6A, KHDC4, KIAA0825, KIAA1191, KIAA1586, KIF14, KIF20A, KIF23, KIF26A, KIF27, KIFAP3, KLHDC1, KLHDC8B, KLHL11, KMT5A, KPNA1, KPNA5, KPTN, KYAT1, KYAT3,
L3HYPDH, LACC1, LACTB, LAGE3, LAMTOR4, LANCL1, LARS1, LARS2, LAS1L, LATS2, LBX2, LCOR, LCP1, LDHD, LEKR1, LEMD2, LIG4, LIMK2, LIN52, LINC00526, LMAN1, LMO4, LMTK2, LOC100127983, LOC100129858,
LOC100130581, LOC100130691, LOC100131067, LOC100131347, LOC100133091, LOC100133612, LOC100287314, LOC100288069, LOC100288842, LOC100289341, LOC100289495, LOC100289561, LOC100302640, LOC100379224, LOC100499466, LOC100505633, LOC100505648, LOC100505681, LOC100506714, LOC100506804, LOC100506874, LOC100507032, LOC100507240, LOC100507299, LOC100507462,
LOC100507501, LOC100630923, LOC144486, LOC147727, LOC148189, LOC150776, LOC152217, LOC253039, LOC254100, LOC283481, LOC284385, LOC284408, LOC285540, LOC339290, LOC339803, LOC340544, LOC344595, LOC387647, LOC399815, LOC401074, LOC440288, LOC550643, LOC554206, LOC595101, LOC641298,
LOC642852, LOC643770, LOC646626, LOC647979, LOC728024, LOC728558, LOC728752, LOC729234, LOC730091, LOC730101, LOC731275, LPCAT3, LRIF1, LRIG2, LRP12, LRRC20, LRRC28, LRRC40, LRRC47, LRRC73, LRRC8A, LRWD1, LTA4H, LTAP1, LUZP1,
LYAR, LYRM7, LYSET, LYSMD3, LYST, LZTFL1, MAD2L1BP, MAGT1, MALSU1, MAML1, MAP2K4, MAP3K13, MAP3K7, MAPKBP1, MARCHF2, MARCHF7, MARCKSL1, MARF1, MARS2, MAST4, MATCAP1, MAX, MBD2, MBIP, MBOAT1,
MBTPS1, MCAT, MCCC2, MCM3, MCRS1, MCU, MDH1, MDH2, MDM4, MDP1, MEA1, MECR, MED1, MED12, MED18, MED24, MED28, MED30, MED31, MED8, MELK, METAP1D, METTL14, METTL17, METTL21A,
METTL2A, METTL6, MFAP1, MFGE8, MFN1, MFSD2A, MIDEAS, MIDN, MINDY4, MIOS, MIPOL1, MIR1539, MIR2110, MIR3190, MIR3193, MIR3615, MIR3917, MIR3928, MIR423, MIR4453, MIR4470, MIR4519, MIR564, MIR658, MIS18A,
MISO1, MITD1, MITF, MKNK1, MLLT3, MMAB, MMACHC, MNS1, MOK, MON2, MORN1, MORN2, MOSPD2, MPC1, MPPE1, MPV17, MRGBP, MRM3, MRPL17, MRPL20, MRPL24, MRPL30, MRPL32, MRPL33, MRPL37,
MRPL43, MRPL46, MRPL52, MRPS10, MRPS11, MRPS12, MRPS14, MRPS16, MRPS18A, MRPS26, MRPS27, MRPS31, MRPS7, MRPS9, MRTO4, MSANTD4, MSH6, MT1X, MTA2, MTCP1, MTERF2, MTF2, MTFR1L, MTIF2, MTMR9,
MVD, MYBBP1A, MYCBPAP, MYL12B, MZT1, N4BP1, NAA16, NAA20, NAA38, NABP1, NANS, NAPB, NAPG, NARS2, NAT10, NCAPG2, NCAPH2, NCBP2, NCKAP1L, NCKIPSD, NCOA7, NCSTN, NDUFA13, NDUFA3, NDUFA7,
NDUFA9, NDUFAB1, NDUFAF1, NDUFAF7, NDUFAF8, NDUFB10, NDUFB3, NDUFB4, NDUFB5, NDUFS3, NDUFV1, NECAP1, NEIL2, NELFA, NEMF, NEMP1, NENF, NET1, NEU3, NEURL2, NF1, NFATC4, NFE2L1, NFKB2, NFKBIB,
NFXL1, NFYA, NHERF1, NHLRC3, NINJ1, NIPBL, NISCH, NKIRAS2, NMD3, NMRK1, NMT1, NOC4L, NOCT, NOL6, NOL7, NOL8, NOL9, NOP10, NOP14, NOP2, NOP53, NOP56, NOPCHAP1, NOTCH2NLA, NOX5,
NPAT, NPHP4, NR1H2, NRDE2, NSDHL, NSL1, NSMF, NSUN5, NT5C3A, NT5DC1, NT5M, NUCLEOLIN, NUDCD1, NUDT16, NUDT16L1, NUDT16L2P, NUDT5, NUDT7, NUF2, NUMA1, NUP107, NUP188, NUP214, NUP43, NUP50,
NUP85, NVL, NXT1, ODC1, ODF2L, OFD1, OGFOD1, OGFOD3, OLA1, OLMALINC, OPN3, ORAI3, ORC1, ORC3, ORC6, ORMDL2, ORMDL3, OSBPL11, OSBPL3, OSBPL6, OSCP1, OSTM1, OTUD3, OTUD5, OTULIN,
OVCA2, OXNAD1, PA2G4, PAAF1, PABIR2, PACRGL, PACS2, PAGR1, PAIP2B, PALB2, PAN2, PANK3, PAPOLG, PAPSS1, PAQR8, PARP10, PARP3, PCIF1, PCLAF, PCMTD1, PCNA-AS1, PCNP, PCYT1A, PDAP1, PDCD2L,
PDE3B, PDHA1, PDHB, PDIA4, PDK3, PDLIM7, PDSS2, PDXDC1, PDXDC2P, PELI1, PET117, PEX10, PEX11G, PEX7, PFAS, PFKFB2, PFKFB3, PGBD1, PGK1, PGM2, PGM2L1, PGS1, PHB2, PHF6, PHRF1,
PI4K2A, PI4KB, PIAS1, PIF1, PIGC, PIGG, PIGN, PIGU, PIGV, PIGX, PIK3R3, PIKFYVE, PILRB, PINX1, PIP4K2C, PIP5K1A, PITPNA, PKLR, PKN2, PKN3, PLAA, PLAGL2, PLEKHA8, PLEKHF2, PLEKHH2,
PLEKHM3, PLK2, PLOD1, PLOD3, PLPP6, PLSCR3, PLXNA3, PMEL, PML, PMM1, PMM2, PMS2, PMS2P3, PNPT1, POLD2, POLD3, POLDIP3, POLE4, POLG, POLH, POLR1C, POLR1E, POLR1F, POLR2B, POLR2C,
POLR2E, POLR2F, POLR2J4, POLR2K, POLR2L, POLR3C, POLR3D, POLR3F, POLR3GL, POLR3K, POM121, POM121C, POMGNT2, POMK, POP1, POP4, POP5, PPA1, PPARD, PPAT, PPIH, PPIL3, PPP1CA, PPP1R7, PPP2CB,
PPP3CA-DT, PPP3CC, PPP4R3B, PPP5C, PPP6R3, PPTC7, PPWD1, PRAF2, PRDM10-DT, PRDM2, PRELID3A, PREPL, PRIMPOL, PRKAA1, PRKAB2, PRKAR2A, PRMT7, PRORSD1P, PROSER2, PRPSAP1, PRR13, PRRC2C, PRRG4, PRUNE1, PSAT1,
PSKH1, PSMA3, PSMA3-AS1, PSMA8, PSMB4, PSMC2, PSMC4, PSMC5, PSMC6, PSMD11, PSMD5, PSMD7, PSME3, PSTPIP2, PTDSS2, PTGES3, PTGS1, PTPDC1, PTPN18, PTRH2, PURPL, PVT1, PYCR2, QARS, R3HCC1,
RAB11A, RAB28, RAB4A, RAB8A, RABEPK, RABGEF1, RABGGTA, RABL6, RAC1, RACGAP1, RAD17, RAD18, RAD23B, RAD51, RAD51AP1, RAD51C, RAD52, RAD54B, RAD54L, RALGDS, RAMAC, RANBP2, RANGAP1, RAPGEF6, RARS1,
RARS2, RASA3, RASD1, RASSF5, RB1, RBAK, RBAK-RBAKDN, RBIS, RBM19, RBM23, RBM25, RBM42, RBM5, RBM7, RBMXL1, RCE1, RDM1, REC8, RECQL4, REPIN1, REPS1, RETSAT, REXO4, RFC2, RFC4,
RFK, RFT1, RFX2, RGPD5, RHBDD3, RHCE, RHEBL1, RHOA, RHOT1, RHOT2, RHOV, RIDA, RILPL2, RIMOC1, RIOK1, RIPK2, RLF, RMI2, RMND5A, RNASEH2A, RND1, RNF121, RNF126, RNF135, RNF145,
RNF149, RNF166, RNF170, RNF181, RNF185, RNF19B, RNF216, RNF25, RNF8, RNGTT, RNU11, RNU4ATAC, RPAP2, RPGR, RPL23AP7, RPL24, RPL26, RPL27, RPL28, RPL36AL, RPN2, RPS15, RPS16, RPS26, RPS6KA4,
RPS6KB2, RPS8, RPUSD3, RRBP1, RRM2B, RRN3, RRP1, RRP1B, RRP36, RSBN1L, RSL1D1, RSRC2, RSU1, RTCB, RTF2, RTL8A, RTL8C, RTN4IP1, RTRAF, RTTN, RWDD2B, RYR3, SAC3D1, SAFB, SAFB2,
SAMD8, SAMD9, SAP18, SAP30, SAP30BP, SAP30L-AS1, SASS6, SAXO6, SBF1, SBNO2, SCAMP1, SCAMP2, SCAMP3, SCAP, SCARB2, SCARNA17, SCYL3, SDAD1, SDE2, SDF2, SDF2L1, SDHAF1, SDHAF2, SDHAF4, SDHAP2,
SEC11C, SEC14L2, SEC22A, SEC24A, SECISBP2L, SELENBP1, SELENOI, SELENOO, SELPLG, SENP2, SENP5, SENP7, SEPHS2, SEPTIN7P2, SERAC1, SERTAD1, SESN2, SETX, SF1, SF3B2, SF3B3, SGF29, SGMS1, SGO2, SGSM3,
SGTA, SH2B3, SH3BGR, SH3GLB1, SHKBP1, SHQ1, SIGMAR1, SIRAL1, SIRT6, SKIC3, SKIC8, SLBP, SLC10A7, SLC12A7, SLC14A1, SLC22A5, SLC25A1, SLC25A16, SLC25A17, SLC25A21, SLC25A39, SLC25A4, SLC25A44, SLC25A53, SLC25A6,
SLC2A4, SLC30A9, SLC31A1, SLC35B2, SLC35E2B, SLC35G1, SLC37A3, SLC39A9, SLC46A3, SLC49A4, SLC52A2, SLC67A2, SLC7A6OS, SLC8B1, SLC9A1, SLC9D1, SLCO4C1, SLF1, SLIRP-OT1, SLU7, SMAD4, SMARCD2, SMC4, SMC5, SMCHD1,
SMG1, SMG6, SMG9, SMIM15, SMIM8, SMOX, SMYD5, SNAP29, SNAPC3, SND1, SNHG32, SNRK, SNRNP200, SNRNP27, SNRNP40, SNRNP48, SNRPA1, SNRPG, SNU13, SNX1, SNX11, SNX16, SNX18, SNX20, SNX4,
SNX6, SOCS3, SOCS4, SOCS5, SORBS1, SOS1, SP110, SP140L, SP3, SPAG16, SPAG8, SPATA4, SPCS1, SPCS2, SPESP1, SPG21, SPG7, SPIDR, SPOUT1, SPRYD3, SPTLC1, SPTLC2, SPTY2D1, SRP19, SRPK1,
SRRM1, SRRM2, SRSF1, SRSF10, SRSF11, SSB, SSR2, SSR3, STAG3L2, STAG3L3, STAM, STAP1, STARD5, STAT1, STAT2, STIL, STIM2, STK11IP, STK36, STK38, STMN1, STOML2, STRADA, STT3A, STX12,
STX4, STX5, STX7, STXBP1, STYXL1, SUCLA2, SUMO2, SUPT5H, SURF1, SURF2, SURF4, SURF6, SYNCRIP, SYNGR2, SYS1-DBNDD2, SYTL3, TADA2A, TAF15, TAF1A, TAF1C, TAF2, TAF3, TAF6L, TAF9B, TAL1,
TANK, TAOK2, TAPT1-AS1, TARS2, TASP1, TATDN3, TBC1D13, TBC1D7, TBCB, TBCD, TBCE, TBL1X, TCAIM, TCEAL8, TCF12, TDP2, TECPR1, TEFM, TEP1, TERF2, TESK2, TEX10, TFAM, TFG, TFR2,
TGOLN2, THADA, THAP9, THEM6, THOC5, THOP1, THRB, THUMPD3, THYN1, TICAM1, TICAM2, TIGD4, TIMM22, TIMM29, TIMM44, TIMP1, TJAP1, TK1, TLCD4-RWDD3, TM6SF1, TM7SF3, TM9SF2, TMA7, TMED10, TMED2,
TMED4, TMED8, TMED9, TMEM11, TMEM115, TMEM117, TMEM120A, TMEM126A, TMEM140, TMEM143, TMEM14A, TMEM14B, TMEM14C, TMEM161A, TMEM161B, TMEM175, TMEM18, TMEM184C, TMEM214, TMEM219, TMEM256, TMEM256-PLSCR3, TMEM267, TMEM35B, TMEM39A,
TMEM39B, TMEM53, TMEM60, TMEM70, TMEM79, TMEM80, TMEM94, TMF1, TMTC3, TMUB2, TMX2, TMX2-CTNND1, TMX3, TMX4, TNFRSF14, TNFRSF21, TNS3, TOGARAM1, TOMM22, TOMM34, TOMM6, TOP1, TOP2A, TOP3B, TOP6BL,
TOPBP1, TOR1A, TOR1AIP2, TOR1B, TP53BP2, TP53INP2, TP53TG1, TPR, TPT1, TRADD, TRAF4, TRAIP, TRAK2, TRAPPC14, TRAPPC2, TRAPPC2L, TRAPPC4, TRIAP1, TRIM33, TRIM56, TRIM59, TRIP11, TRIP4, TRIR, TRMO,
TRMT10C, TRMT2A, TRMT44, TRPC4AP, TSEN15, TSKU, TSLIG3C, TSPAN3, TSPYL2, TSR2, TTC21A, TTC27, TTC38, TTC41P, TTC8, TTK, TUBA1C, TUBB6, TUBD1, TUBGCP4, TUBGCP5, TUT7, TVP23B, TWNK, TYK2,
TYW1, TYW1B, TYW2, TYW5, UACA, UBA1, UBA52, UBA6, UBAC1, UBAC2-AS1, UBAP1, UBAP2L, UBASH3A, UBE2D1, UBE2D2, UBE2D4, UBE2G1, UBE2J2, UBE2V1, UBE3B, UBE4A, UBFD1, UBL5, UBR3, UBXN1,
UCHL3, UCHL5, UEVLD, UFM1, UHRF2, ULK1, UPF1, UPF3B, UQCC2, UQCR10, UQCRQ, URB1-DT, USP10, USP20, USP21, USP38, USP39, USP51, USP8, UTP14A, UTP23, UTP25, UVRAG, UXS1, VASN,
VASP, VCPKMT, VMA21, VMP1, VOPP1, VPS11, VPS13B, VPS13C, VPS37A, VPS39, VPS4A, VPS50, VRK3, VTA1, WAC, WAPL, WARS2, WASF2, WASHC2C, WASHC2EP, WASHC4, WBP1, WBP1L, WDCP, WDR18,
WDR19, WDR3, WDR33, WDR35, WDR55, WDR6, WDR70, WDR73, WDSUB1, WIPI2, WWC2-AS2, WWOX, WWP1, XAB2, XKR8, XPNPEP1, XPO5, XRCC2, XRCC3, XRCC5, XRCC6, XRN2, YEATS2, YIF1A, YIPF3,
YIPF4, YKT6, YWHAB, YWHAE, ZBED11, ZBED5, ZBED8, ZBED8L, ZBTB17, ZBTB20, ZBTB3, ZBTB35, ZBTB4, ZBTB49, ZBTB7A, ZC3H11A, ZC3H13, ZC3H7B, ZCCHC4, ZCCHC9, ZDHHC3, ZDHHC4, ZDHHC5, ZDHHC6, ZDHHC9,
ZFP64, ZFYVE1, ZFYVE26, ZKSCAN3, ZMAT1, ZMIZ1, ZMYM1, ZNF101, ZNF107, ZNF132, ZNF136, ZNF141, ZNF142, ZNF165, ZNF182, ZNF197, ZNF230, ZNF248, ZNF253, ZNF256, ZNF286A, ZNF3, ZNF317, ZNF324, ZNF337,
ZNF343, ZNF350, ZNF37BP, ZNF384, ZNF394, ZNF397, ZNF408, ZNF417, ZNF426, ZNF431, ZNF433, ZNF438, ZNF441, ZNF445, ZNF45, ZNF461, ZNF468, ZNF480, ZNF484, ZNF490, ZNF493, ZNF500, ZNF529, ZNF543, ZNF544,
ZNF551, ZNF564, ZNF565, ZNF566, ZNF568, ZNF586, ZNF589, ZNF595, ZNF610, ZNF611, ZNF614, ZNF623, ZNF669, ZNF670, ZNF670-ZNF695, ZNF671, ZNF674, ZNF700, ZNF707, ZNF718, ZNF726, ZNF76, ZNF771, ZNF773, ZNF785,
ZNF79, ZNF791, ZNF8, ZNF81, ZNF816, ZNF816-ZNF321P, ZNF830, ZNF844, ZNF875, ZNF878, ZNF879, ZNF92, ZNG1C, ZNG1E, ZNHIT1, ZPR1, ZRSR2, ZSCAN12, ZSCAN16, ZSCAN21, ZSCAN25, ZSCAN32, ZSCAN9, ZW10, ZWINT
